GO term: rDNA heterochromatin formation
Species: Saccharomyces cerevisiae S288C
Database: Gene Ontology annotations
Description: The formation of heterochromatin at ribosomal DNA, characterized by the modified histone H3K9me3.
Identifier: GO:0000183
Synonyms: rDNA heterochromatin assembly
Parent terms: is a facultative heterochromatin formation; part of nucleolar chromatin organization
Aspect: biological process
Evidence codes: IBA biological aspect of ancestor; IDA direct assay; IEA electronic annotation; IGI genetic interaction; IMP mutant phenotype; NAS non-traceable author statement

Genes annotated directly (27):
- PNC1 (nicotinamidase): involved in, IMP PMID:11901108
- NET1 (Net1p): involved in, IMP PMID:10219245; NAS PMID:12923057; IEA; IBA
- RRP8 (25S rRNA (adenine645-N1)-methyltransferase): involved in, IBA
- SET1 (histone methyltransferase SET1): involved in, IMP PMID:23469257
- NPT1 (nicotinate phosphoribosyltransferase): involved in, IMP PMID:11901108
- HST2 (histone deacetylase HST2): involved in, IMP PMID:11226170; IMP PMID:16051752; IBA
- CDC14 (phosphoprotein phosphatase CDC14): involved in, NAS PMID:12923057
- HST3 (NAD-dependent histone deacetylase HST3): involved in, IBA
- ZDS2 (Zds2p): involved in, IMP PMID:10662670
- ADA2 (chromatin-binding transcription regulator ADA2): involved in, IMP PMID:19737915
- ESA1 (NuA4 histone acetyltransferase complex catalytic subunit ESA1): involved in, IGI with SIR2 PMID:16436512; IMP PMID:16436512
- HST4 (NAD-dependent histone deacetylase HST4): involved in, IBA
- IRS4 (Irs4p): involved in, IMP PMID:10082585
- SPT21 (Spt21p): involved in, IMP PMID:21057056; IBA
- FOB1 (replication fork barrier binding protein FOB1): involved in, IDA PMID:12923057; IMP PMID:26951198
- FUN30 (DNA-dependent ATPase FUN30): involved in, IMP PMID:19956593
- SIR2 (NAD-dependent histone deacetylase SIR2): involved in, NAS PMID:12923057; IMP PMID:2647300
- PAF1 (Paf1p): involved in, IMP PMID:16582434
- SPT10 (Spt10p): involved in, IMP PMID:21057056
- TOP1 (DNA topoisomerase 1): involved in, IMP PMID:10082585
- JHD2 (histone demethylase): involved in, IMP (part of mitotic cell cycle) PMID:25248920
- NNT1 (S-adenosylmethionine-dependent methyltransferase): involved in, IMP PMID:12736687
- TOF2 (Tof2p): involved in, IMP PMID:17043313; IEA; IBA
- ISW2 (DNA translocase): involved in, IMP PMID:17689493
- NSI1 (Nsi1p): involved in, IMP PMID:22362748
- DOT6 (Dot6p): involved in, IMP PMID:9755194
- LRS4 (Lrs4p): involved in, IDA PMID:10082585

Complexes and other annotated entities (1):
- RENT complex: involved in, NAS PMID:12923057
